Disease: Congenital hydronephrosis
Species: Homo sapiens
Database: DisGeNET, all sources
UMLS: C0266316
Class: Congenital Abnormality

Score below 0.1, mostly text-mined (15):
- TSHZ3 (teashirt zinc finger homeobox 3)
- AQP1 (aquaporin 1 (Colton blood group))
- ATP5F1B (ATP synthase F1 subunit beta)
- FOXL2 (forkhead box L2)
- DLG1 (discs large MAGUK scaffold protein 1)
- EDN1 (endothelin 1)
- EGF (epidermal growth factor)
- GLI3 (GLI family zinc finger 3)
- TGFB1 (transforming growth factor beta 1)
- UPK2 (uroplakin 2)
- NTN1 (netrin 1)
- SEMA3A (semaphorin 3A)
- MINDY4 (MINDY lysine 48 deubiquitinase 4)
- MIR299 (microRNA 299)
- MIR300 (microRNA 300)
